microRNA set: embryonic heart tube development (GO:0035050)
Species: Homo sapiens
Database: miEAA, GO Annotations indirect mature

microRNAs (105):
hsa-miR-4652-5p hsa-miR-4450 hsa-miR-92a-1-5p hsa-miR-26a-5p hsa-miR-98-5p hsa-miR-124-3p hsa-miR-2113 hsa-let-7d-5p hsa-miR-196a-5p hsa-miR-8485 hsa-miR-499b-5p hsa-miR-6826-3p hsa-miR-4789-3p hsa-miR-6852-5p hsa-miR-6763-5p hsa-miR-6820-3p hsa-miR-4446-5p hsa-miR-3927-3p hsa-miR-3150a-3p hsa-miR-200a-5p hsa-miR-6801-3p hsa-let-7f-5p hsa-miR-4691-5p hsa-miR-8089 hsa-miR-4700-5p
hsa-miR-1299 hsa-let-7b-5p hsa-miR-4500 hsa-miR-3120-3p hsa-miR-615-3p hsa-miR-4493 hsa-let-7a-5p hsa-miR-3679-3p hsa-miR-5695 hsa-miR-3135b hsa-miR-4292 hsa-miR-296-3p hsa-miR-603 hsa-miR-4745-3p hsa-miR-4736 hsa-miR-362-3p hsa-miR-5196-5p hsa-miR-3144-5p hsa-miR-4655-5p hsa-miR-6792-3p hsa-miR-335-5p hsa-let-7i-5p hsa-miR-4667-5p hsa-let-7g-5p hsa-miR-3941
hsa-miR-6810-5p hsa-miR-663a hsa-let-7c-5p hsa-miR-324-5p hsa-miR-4747-5p hsa-miR-877-5p hsa-miR-26b-5p hsa-miR-758-3p hsa-miR-875-3p hsa-miR-1908-5p hsa-miR-6128 hsa-miR-503-5p hsa-miR-3164 hsa-miR-6808-3p hsa-miR-4747-3p hsa-miR-200b-5p hsa-miR-7150 hsa-miR-3145-3p hsa-miR-6857-5p hsa-miR-7159-3p hsa-miR-202-3p hsa-miR-6820-5p hsa-miR-2110 hsa-miR-5010-3p hsa-miR-6079
hsa-miR-4261 hsa-miR-331-3p hsa-miR-6881-5p hsa-miR-329-3p hsa-miR-744-5p hsa-miR-545-3p hsa-let-7e-5p hsa-miR-4482-3p hsa-miR-3118 hsa-miR-1207-5p hsa-miR-450a-2-3p hsa-miR-1538 hsa-miR-1287-5p hsa-miR-4458 hsa-miR-555 hsa-miR-6126 hsa-miR-6787-5p hsa-miR-6828-5p hsa-miR-6791-5p hsa-miR-151a-5p hsa-miR-6810-3p hsa-miR-3191-3p hsa-miR-4650-3p hsa-miR-3613-3p hsa-miR-671-5p
hsa-miR-3622b-5p hsa-miR-4763-3p hsa-miR-548p hsa-miR-6831-5p hsa-miR-134-5p
